Organism: Homo sapiens
Source: Orphanet rare diseases and associated genes

Associated genes (1):
- PRKD1 (protein kinase D1): disease-causing germline mutation(s), PMID:27479907

Disease: Congenital heart defect-ectodermal dysplasia- brachydactyly-telangiectasia syndrome
Identifier: ORPHA:708019
Parent terms: is a Rare syndrome with cardiac malformations; is a Ectodermal dysplasia syndrome; is a Multiple congenital anomalies/dysmorphic syndrome-intellectual disability; is a Genetic multiple congenital anomalies/dysmorphic syndrome-intellectual disability
